Organism: Canis lupus familiaris
Source: Gene Ontology annotations
Aspect: biological process
Evidence codes: IEA electronic annotation

Genes annotated directly (1):
- NF2 (NF2, moesin-ezrin-radixin like (MERLIN) tumor suppressor): involved in, IEA

GO term: Schwann cell proliferation
The multiplication or reproduction of Schwann cells, resulting in the expansion of their population. Schwann cells are a type of glial cell in the peripheral nervous system.
Identifier: GO:0014010
Parent terms: is a glial cell proliferation
